# Strongyloidiasis

Organism: Homo sapiens
Source: Enrichr library Rare Diseases GeneRIF ARCHS4 Predictions
Set type: genes associated with a disease
Resource: https://www.ncbi.nlm.nih.gov/gene/about-generif

Genes (200):
SLC25A28, LAMP1, PIK3R5, CTSL, RIPK1, CD274, C1QA, STAT5A, GPR137B, RHOG, CCR1, MMP19, SOCS1, FTL, IFIT3, COXFA4L3, NFKB1, CHMP4B, HELZ2, KCNN4, CD40, IL1RN, STK40, TNFAIP2, LILRB4,
BCL3, ADA2, SLAMF7, TRIP10, OGFR, PTPN1, GRAMD1A, MYO9B, PARP12, SOD2, PLAUR, IFI30, OASL, TMEM51, EMILIN2, PTGS2, VASP, CCL3, SEMA6B, CD14, CSF1R, ABCD1, TOM1, IRAK2, DUSP5,
SIGLEC1, CTSB, LACTB, LCP2, TNF, CMPK2, RNF19B, TAP1, NEURL3, SPHK1, RAB7B, C5AR1, PIM3, ADGRE2, GAA, ABTB2, VSIG4, MAPKAPK2, IL10RA, EFHD2, SRC, RSAD2, NPL, UNC93B1, PPP1R18,
TRIM25, PSAP, FCAMR, LILRB3, CTSZ, MX2, ELF4, GPR132, FFAR3, IRF5, ACP5, C1QC, SBNO2, IRF7, FCGRT, SERPINB2, DRAM1, MAN2B1, SPSB1, TYMP, NINJ1, ICAM1, EHD1, METRNL, MGAT1,
SPI1, CD68, TNFRSF1B, GRINA, CAPG, STAB1, FTH1, XXBAC-BPG116M5.17, LILRB5, ELL, SLAMF1, LILRB2, CCR5, CTSD, MAP2K3, BATF2, GBP1, HCK, SIGLEC9, ISG20, FLVCR2, FCER1G, TNFSF9, CLCF1, TRAF1,
SOCS3, FOSL2, EPOP, PLEKHO1, CD4, ADORA2A, LILRB1, CXCL3, ACOD1, AMPD3, PML, CREG1, TYROBP, PLEKHO2, MMP9, GPR84, NPC2, IFNGR2, GM2A, TCIRG1, STX11, SQOR, CD163, TNFAIP8, MSC,
IL1B, LITAF, PLEKHM2, RNASE1, CCL3L3, TNIP3, MOB3C, SLC2A6, ISG15, CASP5, CEBPB, LGALS9, GBP2, NFKBIE, TICAM1, PFKFB3, RASL11A, RELB, TNFRSF14, CYBA, GRN, PRKCD, FOLR2, SLC15A3, BCL2A1,
NIPAL4, IL15RA, INSIG1, IFIH1, CYP27B1, TNIP1, PILRA, SIRPA, IL10, NFKB2, ARHGAP31, DHX58, SECTM1, FUCA1, LGMN, IER3, IFI35, SLC49A3, ZNFX1, KMO, OSCAR, ZC3H12A, VAV1, CCRL2, SLC43A2
